Transcription factor: GATA1 (GATA binding protein 1)
Species: Homo sapiens
Database: ChEA3, ARCHS4 co-expression library
Content: the 300 genes whose expression follows the factor's most closely across public RNA-seq samples

Co-expressed genes (300):
KLF1, NFE2, RHAG, GFI1B, KEL, BLVRB, MPP1, KCNH2, TAL1, XK, FAM178B, UBAC1, PKLR, PRAME, HBG2, GMPR, HBQ1, HMBS, LYL1, ITGA2B, TFR2, ANK1, ABCB10P4, HEMGN, MFSD2B,
UROD, CR1L, SLFN14, P2RX1, EPB42, SMIM1, EIF2AK1, PIM1, OSBP2, OR2W3, CPED1, AHSP, RHOXF2, FERMT3, HBG1, ERMAP, ICAM4, EPOR, FECH, SMIM5, CFAP161, GP1BA, HK1, ARHGAP6, LY6G6F,
GYPA, AQP10, GRAP2, TRIM10, HBZ, ADAMTS14, FAXDC2, CTCFL, CMTM5, SELP, OR51B4, SSX1, TREML1, ACRBP, NCOA4, NUP214, LIMS1, GYPB, YIF1B, BTK, FAM117A, RFESD, NAT8B, H2AC6, NT5M,
GP9, GYPC, RHCE, PTCRA, TUBB1, SLC25A37, GAGE1, CAVIN2, SCGB1C2, PRKAR2B, CA1, GP6, CLEC1B, LGALS12, DDX11L9, DDX11L2, CDC45, TRIM58, ALOX12, RUFY1, CBFA2T3, FBXO7, BMP2K, CXCR2P1, PTGS1,
RGS10, CAT, RGS18, SLC39A3, HBD, SCGB1C1, ABCB10, SPTB, PPBP, DDX11L10, GTPBP2, SPDYC, STAT5A, PSTPIP2, YDJC, ALDH1A2, SAGE1, TALDO1, PPBPP2, RIPOR3, CABP5, SPTA1, GYPE, OAZ1, VENTXP3,
MAP3K7CL, MAX, NT5C3A, GATA2, PF4V1, RSU1, DDX11L1, UNC13D, XKR3, ACSM3, UBL4A, SPN, TAGLN2, SLC40A1, PF4, DMTN, LMO2, CCND3, MARCHF2, E2F6P4, TUBA8, PTPN18, RAB37, PYCR2, MAN2A2,
TANGO2, TPTEP1, NMU, VWDE, GP1BB, GSTA6P, PHF19, BEND2, DAPP1, DNAJC9, RBM38, RILP, PLA2G12A, SNCA, OR51B5, CPOX, TSPO2, ASH2L, ABO, R3HDM4, ALAS2, TPST2, PTP4A2P2, RRM2P3, SNAP23,
INKA1, SH3BGRL2, GTSF1, MEIOB, KIF28P, LY6G6D, TMEM140, HBE1, ALAD, RPL23AP47, TSPAN32, TLCD4, ABCB10P3, ENKUR, MIR1199, HBA1, UBE2L3, ELOVL7, GAGE2E, MMD, STXBP2, TMCC2, MFAP3L, ADIPOR1, SIAH2,
STRADB, KIF2A, TMEM91, TESC, CRKL, USP20, ESAM, AGPAT1, RPL23AP7, RGS6, MIGA2, ZNF185, WHAMMP2, SLC25A39, NPRL3, SLC38A5, MIMS2, CA2, TMEM40, HBM, HIRA, HBB, CETP, LDB1, FRMD3,
ERFE, TRIM40, MINDY1, TFRC, H3C10, NMNAT3, SMOX, SPX, SUSD1, LAMTOR1, PPIL2, PEAR1, RHD, DDX11L16, MLH3, XPO7, CIZ1, ADAMTSL4, SNAP29, ITGB3, NARF, OST4, LEPROT, PRDX2, MTPN,
KMT5A, HOXB9, DYTN, LEPR, MAGEB1, MINPP1, PIP4P2, GLYATL1P1, PRKCB, EPB41, GGTA1P, SIGLEC26P, ANP32B, F13A1, STK40, RAB27B, FAM78A, MPL, HIC2, FADS1, PDLIM1, PADI4, AGBL5, NCBP2L, AMHR2,
TSPAN33, HACD4, OR2B6, ABCC4, EFHC2, CDKN2D, SMPD4P1, P2RY1, CYP2F2P, RAB8A, WBP2, THEM5, GNG11, GAGE2A, PICALM, SCFD2, HBA2, UFD1, ORC1, TLN1, SSX2IP, SEPTIN5, FAR2P4, LY6G6E, AK2
